microRNA set: negative regulation of reverse cholesterol transport (GO:1903063)
Species: Mus musculus
Database: miEAA, GO Annotations mature

microRNAs (3):
- mmu-miR-144-3p
- mmu-miR-33-5p
- mmu-miR-19b-3p
